# Sclerosis

Organism: Homo sapiens
Source: DisGeNET, all sources
Class: Pathologic Function

Score 0.3 or more (1):
IL1RN

Score below 0.1, mostly text-mined (23):
IL1B, PRNP, ADM, CREB1, EIF2S1, GZMB, HSPA4, ITGA3, ITGB1, LAMB2, CXCL9, NOS1, PTGS2, RPS6KA2, TIMP1, TSC1, TSC2, VTN, WRN, WT1, AOC3, CDK5R1, CCL26

UMLS: C0036429
